Organism: Mus musculus
Source: MSigDB 2026.2.Mm, GO biological process

Members (63):
Afdn, Arhgap12, Arhgap32, Arhgap33, Arhgef15, Asic1, Asic2, Carmil3, Cc2d1a, Cpeb3, Crmp1, Cyfip2, Dclk1, Dcx, Dock1, Dock10, Dock4, Dpysl2, Elmo1, Fam107a, Flrt2, Gna13, Htr4, Iqgap1, Lrp4,
Lzts1, Lzts3, Map1b, Mark1, Nae1, Nckipsd, Nectin3, Nedd8, Neurl1a, Nrxn2, Numb, Numbl, Palm, Pcdh7, Pdlim5, Ppp1r9b, Psd, Ptpn1, Pum2, Rac1, Rac3, Rhog, Rtn4, Rtn4r, S1pr2,
Samd4, Sema4c, Senp1, Sigmar1, Slc12a5, Srgap3, Syndig1, Trim47, Ube2m, Ube3b, Usp9x, Vps35, Zdhhc8

Gene set: GOBP_REGULATION_OF_POSTSYNAPSE_ASSEMBLY
regulation of postsynapse assembly
Exact source: GO:0150052
